# MTA1

Organism: Homo sapiens
Source: miEAA, NPInter mature

microRNAs (67):
hsa-miR-548w, hsa-miR-4282, hsa-miR-874-3p, hsa-miR-572, hsa-miR-889-3p, hsa-miR-1306-3p, hsa-miR-513a-3p, hsa-miR-1290, hsa-miR-1271-5p, hsa-miR-3065-3p, hsa-miR-548t-5p, hsa-miR-96-3p, hsa-miR-548n, hsa-miR-125a-3p, hsa-miR-548k, hsa-miR-4307, hsa-miR-296-3p, hsa-miR-324-3p, hsa-miR-548j-5p, hsa-miR-548h-5p, hsa-miR-552-3p, hsa-miR-1283, hsa-miR-1296-5p, hsa-miR-132-3p, hsa-miR-548c-3p,
hsa-miR-187-3p, hsa-miR-3143, hsa-miR-452-3p, hsa-miR-524-3p, hsa-miR-589-3p, hsa-miR-421, hsa-miR-3064-3p, hsa-miR-212-5p, hsa-miR-766-3p, hsa-miR-302c-3p, hsa-miR-708-3p, hsa-miR-548l, hsa-miR-593-3p, hsa-miR-346, hsa-miR-548b-3p, hsa-miR-522-3p, hsa-miR-548i, hsa-miR-4275, hsa-miR-155-3p, hsa-miR-561-3p, hsa-miR-28-3p, hsa-miR-543, hsa-miR-506-3p, hsa-miR-2054, hsa-miR-760,
hsa-miR-665, hsa-miR-32-3p, hsa-miR-384, hsa-miR-183-3p, hsa-miR-1206, hsa-miR-6504-3p, hsa-miR-224-3p, hsa-miR-129-2-3p, hsa-miR-559, hsa-miR-3163, hsa-miR-520d-3p, hsa-miR-548a-5p, hsa-miR-548d-3p, hsa-miR-577, hsa-miR-3139, hsa-miR-500a-3p, hsa-miR-370-3p
